Organism: Homo sapiens
Source: miEAA, miRTarBase mature

microRNAs (95):
- hsa-miR-588
- hsa-miR-4781-3p
- hsa-miR-377-5p
- hsa-miR-3663-5p
- hsa-miR-3189-3p
- hsa-miR-6499-3p
- hsa-miR-891a-3p
- hsa-miR-1273h-5p
- hsa-miR-4797-5p
- hsa-miR-93-5p
- hsa-miR-143-3p
- hsa-miR-519d-3p
- hsa-miR-4639-5p
- hsa-miR-6788-3p
- hsa-miR-4524a-3p
- hsa-miR-5693
- hsa-miR-6788-5p
- hsa-miR-466
- hsa-miR-20a-5p
- hsa-miR-5590-3p
- hsa-miR-6779-5p
- hsa-miR-4716-5p
- hsa-miR-4435
- hsa-miR-4452
- hsa-miR-548p
- hsa-miR-30b-3p
- hsa-miR-5586-3p
- hsa-miR-8055
- hsa-miR-526b-3p
- hsa-miR-215-3p
- hsa-miR-210-5p
- hsa-miR-3689c
- hsa-miR-30c-2-3p
- hsa-miR-6088
- hsa-miR-6872-3p
- hsa-miR-6780a-5p
- hsa-miR-4701-5p
- hsa-miR-6832-5p
- hsa-miR-6513-3p
- hsa-miR-4635
- hsa-miR-1200
- hsa-miR-6505-5p
- hsa-miR-4694-3p
- hsa-miR-6810-3p
- hsa-miR-4287
- hsa-miR-6086
- hsa-miR-4672
- hsa-miR-6507-3p
- hsa-miR-6773-3p
- hsa-miR-5007-5p
- hsa-miR-4801
- hsa-miR-6131
- hsa-miR-20b-5p
- hsa-miR-6731-5p
- hsa-miR-7113-3p
- hsa-miR-4494
- hsa-miR-4469
- hsa-miR-378a-5p
- hsa-miR-5581-3p
- hsa-miR-129-5p
- hsa-miR-642a-5p
- hsa-miR-4770
- hsa-miR-340-5p
- hsa-miR-106a-5p
- hsa-miR-330-3p
- hsa-miR-6801-3p
- hsa-miR-6790-3p
- hsa-miR-6892-3p
- hsa-miR-6864-3p
- hsa-miR-4755-3p
- hsa-miR-3689b-3p
- hsa-miR-6867-3p
- hsa-miR-106b-5p
- hsa-miR-655-5p
- hsa-miR-1228-3p
- hsa-miR-3672
- hsa-miR-30c-1-3p
- hsa-miR-3667-5p
- hsa-miR-6878-5p
- hsa-miR-183-3p
- hsa-miR-4731-3p
- hsa-miR-3689a-3p
- hsa-miR-3187-3p
- hsa-miR-6821-3p
- hsa-miR-6807-5p
- hsa-miR-3941
- hsa-miR-8085
- hsa-miR-4685-3p
- hsa-miR-548ao-3p
- hsa-miR-142-5p
- hsa-miR-887-5p
- hsa-miR-548s
- hsa-miR-4749-3p
- hsa-miR-17-5p
- hsa-miR-2276-5p

microRNA set: SPTLC2
